Organism: Homo sapiens
Source: miEAA, miRTarBase mature

microRNAs (3):
- hsa-let-7b-5p
- hsa-miR-192-5p
- hsa-miR-215-5p

microRNA set: SLF2
